creatine kinase activity
Xenopus laevis, Gene Ontology annotations

Catalysis of the reaction: ATP + creatine = N-phosphocreatine + ADP + 2 H+.

Identifier: GO:0004111
Parent terms: is a kinase activity; is a phosphotransferase activity, nitrogenous group as acceptor
Aspect: molecular function
Evidence codes: IEA electronic annotation

Genes annotated directly: enables, IEA (5):
ckb.L, ckm.L, ckm.S, ckmt1b.L, ckmt1b.S
